pheochromocytoma
Xenopus tropicalis, Alliance of Genome Resources disease annotations

An endocrine organ benign neoplasm that arises within the adrenal medulla, releasing epinephrines and norepinephrines hormones that cause either episodic or persistent high blood pressure.

Identifier: DOID:0050771
Synonyms: phaeochromocytoma; pheochromocytomas
Parent terms: is a endocrine organ benign neoplasm
Child terms with annotated genes: paraganglioma (11)
Evidence codes: IEA electronic annotation

Associated genes (10):
- cdkn1b (cyclin-dependent kinase inhibitor 1B (p27, Kip1)): implicated via orthology, IEA based on Cdkn1b (Rno)
- chga (chromogranin A): marker via orthology, IEA based on CHGA (Hsa)
- dmbt1 (deleted in malignant brain tumors 1): marker via orthology, IEA based on Dmbt1 (Rno)
- hsd17b10 (hydroxysteroid (17-beta) dehydrogenase 10): implicated via orthology, IEA based on HSD17B10 (Hsa)
- l1cam (L1 cell adhesion molecule): marker via orthology, IEA based on L1CAM (Hsa)
- ret (ret proto-oncogene): marker via orthology, IEA based on Ret (Rno) | implicated via orthology, IEA based on RET (Hsa), Ret (Mmu)
- sdha (succinate dehydrogenase complex subunit A, flavoprotein (Fp)): implicated via orthology, IEA based on SDH1 (Sce)
- sdhaf3 (succinate dehydrogenase complex assembly factor 3): implicated via orthology, IEA based on SDH7 (Sce)
- sdhb (succinate dehydrogenase complex subunit B, iron sulfur (Ip)): implicated via orthology, IEA based on SDHB (Hsa)
- vhl (von Hippel-Lindau tumor suppressor): implicated via orthology, IEA based on VHL (Hsa)

Further genes annotated to more specific terms (7):
slc25a11 dlst sdhaf2 sdhc vegfb vegfa sdhd
